Organism: Homo sapiens
Source: miEAA, NPInter precursor

microRNAs (1):
- hsa-mir-30c-1

microRNA set: MXI1
